Curated Gene Ontology annotations of one organism
Evidence codes: IDA direct assay; ISS sequence or structural similarity

D-malate dehydrogenase (decarboxylating) (NAD+) activity (molecular function, GO:0046553)
- ttuC' (Probable tartrate dehydrogenase/decarboxylase TtuC'): enables, ISS
- ttuC (Probable tartrate dehydrogenase/decarboxylase TtuC): enables, ISS

dioxygenase activity (molecular function, GO:0051213)
- Q0GPY6 (2OG-Fe dioxygenase family protein): enables, IDA PMID:22448874

tartrate decarboxylase activity (molecular function, GO:0050319)
- ttuC': enables, ISS
- ttuC: enables, ISS

tartrate dehydrogenase activity (molecular function, GO:0009027)
- ttuC': enables, ISS
- ttuC: enables, ISS

Organism: Gillisella vitis
